GTF2H4 (general transcription factor IIH subunit 4)
Homo sapiens, RegNetwork

Targets (3):
ERCC3, ERCC5, GTF2E1
